GOBP_BIOMINERAL_TISSUE_DEVELOPMENT
Homo sapiens, MSigDB 2026.2.Hs, GO biological process

biomineral tissue development

Exact source: GO:0031214

Members (132):
- GAS6 (growth arrest specific 6)
- PTHLH (parathyroid hormone like hormone)
- BMP7 (bone morphogenetic protein 7)
- SLC24A4 (solute carrier family 24 member 4)
- SLC4A2 (solute carrier family 4 member 2)
- BGLAP (bone gamma-carboxyglutamate protein)
- LTF (lactotransferrin)
- BMP2 (bone morphogenetic protein 2)
- NT5E (5'-nucleotidase ecto)
- OTOL1 (otolin 1)
- CCN1 (cellular communication network factor 1)
- PKDCC (protein kinase domain containing, cytoplasmic)
- WNT6 (Wnt family member 6)
- OSR1 (odd-skipped related transcription factor 1)
- HACD1 (3-hydroxyacyl-CoA dehydratase 1)
- FAM20C (FAM20C golgi associated secretory pathway kinase)
- MMP20 (matrix metallopeptidase 20)
- ACTN3 (actinin alpha 3)
- TGFB1 (transforming growth factor beta 1)
- ECM1 (extracellular matrix protein 1)
- SOX9 (SRY-box transcription factor 9)
- SGMS2 (sphingomyelin synthase 2)
- AMELX (amelogenin X-linked)
- GREM1 (gremlin 1, DAN family BMP antagonist)
- ZBTB40 (zinc finger and BTB domain containing 40)
- FZD9 (frizzled class receptor 9)
- RXRA (retinoid X receptor alpha)
- SRGN (serglycin)
- RFLNB (refilin B)
- OC90 (otoconin 90)
- STATH (statherin)
- EIF2AK3 (eukaryotic translation initiation factor 2 alpha kinase 3)
- TWIST1 (twist family bHLH transcription factor 1)
- TENT5A (terminal nucleotidyltransferase 5A)
- MIR208A (microRNA 208a)
- IFITM5 (interferon induced transmembrane protein 5)
- CEMP1 (cementum protein 1)
- ASPN (asporin)
- S1PR1 (sphingosine-1-phosphate receptor 1)
- CYP27B1 (cytochrome P450 family 27 subfamily B member 1)
- IGF1 (insulin like growth factor 1)
- ATP2B1 (ATPase plasma membrane Ca2+ transporting 1)
- FGFR2 (fibroblast growth factor receptor 2)
- ACVR1 (activin A receptor type 1)
- TSPEAR (thrombospondin type laminin G domain and EAR repeats)
- ACVR2B (activin A receptor type 2B)
- ALPL (alkaline phosphatase, biomineralization associated)
- ADGRV1 (adhesion G protein-coupled receptor V1)
- ISG15 (ISG15 ubiquitin like modifier)
- FBXO5 (F-box protein 5)
- CDON (cell adhesion associated, oncogene regulated)
- OSR2 (odd-skipped related transciption factor 2)
- SLC8A1 (solute carrier family 8 member A1)
- NELL1 (neural EGFL like 1)
- FAM20A (FAM20A golgi associated secretory pathway pseudokinase)
- ENPP1 (ectonucleotide pyrophosphatase/phosphodiesterase 1)
- ADGRG6 (adhesion G protein-coupled receptor G6)
- TFAP2A (transcription factor AP-2 alpha)
- BMPR1A (bone morphogenetic protein receptor type 1A)
- CER1 (cerberus 1, DAN family BMP antagonist)
- NOS3 (nitric oxide synthase 3)
- CEBPB (CCAAT enhancer binding protein beta)
- BCOR (BCL6 corepressor)
- SBDS (SBDS ribosome maturation factor)
- BMP6 (bone morphogenetic protein 6)
- VDR (vitamin D receptor)
- FGF23 (fibroblast growth factor 23)
- TXLNG (taxilin gamma)
- AMTN (amelotin)
- TBX1 (T-box transcription factor 1)
- ROCK2 (Rho associated coiled-coil containing protein kinase 2)
- TUFT1 (tuftelin 1)
- CFTR (CF transmembrane conductance regulator)
- PHOSPHO1 (phosphoethanolamine/phosphocholine phosphatase 1)
- AHSG (alpha 2-HS glycoprotein)
- NBR1 (NBR1 autophagy cargo receptor)
- FBN2 (fibrillin 2)
- SMAD3 (SMAD family member 3)
- CCR1 (C-C motif chemokine receptor 1)
- ENAM (enamelin)
- RXRB (retinoid X receptor beta)
- ROCK1 (Rho associated coiled-coil containing protein kinase 1)
- NOTCH1 (notch receptor 1)
- NOTUM (notum, palmitoleoyl-protein carboxylesterase)
- LEP (leptin)
- ANO6 (anoctamin 6)
- TMEM119 (transmembrane protein 119)
- MEF2C (myocyte enhancer factor 2C)
- ALOX5 (arachidonate 5-lipoxygenase)
- PTH (parathyroid hormone)
- HEY1 (hes related family bHLH transcription factor with YRPW motif 1)
- KL (klotho)
- FBXL15 (F-box and leucine rich repeat protein 15)
- BMPR2 (bone morphogenetic protein receptor type 2)
- CLEC3B (C-type lectin domain family 3 member B)
- COL1A1 (collagen type I alpha 1 chain)
- BMP4 (bone morphogenetic protein 4)
- SLC24A3 (solute carrier family 24 member 3)
- CCDC154 (coiled-coil domain containing 154)
- PTK2B (protein tyrosine kinase 2 beta)
- DDR2 (discoidin domain receptor tyrosine kinase 2)
- MMP13 (matrix metallopeptidase 13)
- BMPR1B (bone morphogenetic protein receptor type 1B)
- WNT4 (Wnt family member 4)
- PTN (pleiotrophin)
- AMELY (amelogenin Y-linked)
- MEPE (matrix extracellular phosphoglycoprotein)
- SPP1 (secreted phosphoprotein 1)
- LGR4 (leucine rich repeat containing G protein-coupled receptor 4)
- ODAPH (odontogenesis associated phosphoprotein)
- IBSP (integrin binding sialoprotein)
- ATG4B (autophagy related 4B cysteine peptidase)
- P2RX7 (purinergic receptor P2X 7)
- ANKH (ANKH inorganic pyrophosphate transport regulator)
- HEY2 (hes related family bHLH transcription factor with YRPW motif 2)
- WLS (Wnt ligand secretion mediator)
- ATRAID (all-trans retinoic acid induced differentiation factor)
- GPM6B (glycoprotein M6B)
- FGFR3 (fibroblast growth factor receptor 3)
- STIM1 (stromal interaction molecule 1)
- ATF4 (activating transcription factor 4)
- MINPP1 (multiple inositol-polyphosphate phosphatase 1)
- OTOP1 (otopetrin 1)
- TRPM4 (transient receptor potential cation channel subfamily M member 4)
- ACVR2A (activin A receptor type 2A)
- RFLNA (refilin A)
- ALOX15 (arachidonate 15-lipoxygenase)
- BMP2K (BMP2 inducible kinase)
- SLC20A2 (solute carrier family 20 member 2)
- MGP (matrix Gla protein)
- PRICKLE1 (prickle planar cell polarity protein 1)
- CCL3 (C-C motif chemokine ligand 3)
